Organism: Caenorhabditis elegans
Source: WormEnrichr library GO Biological Process GeneRIF Predicted zscore
Set type: genes predicted for the term from their co-expression with genes already linked to it

Genes (200):
afd-1, cwn-2, chts-1, W01C8.5, rig-1, R03E9.2, noah-1, inso-1, mab-20, K09F5.6, hbl-1, F52G3.1, hmp-1, ncam-1, C46C2.2, cdh-5, sax-3, inx-3, rga-9, syg-2, sec-16A.2, osg-1, noah-2, lam-1, hlb-1,
cutl-28, apa-2, igcm-1, magi-1, mec-8, dpy-22, unc-70, atf-2, ceh-20, sma-1, Y64G10A.7, C16H3.3, sym-1, tln-1, F53B3.5, cdh-9, cht-1, epi-1, nlr-1, sma-9, cam-1, bet-2, lam-3, Y75B8A.6, col-121,
let-526, hst-3.2, R03H10.2, gldi-9, F46H5.4, F14B8.5, ina-1, sor-1, fbxc-51, dpy-21, dep-1, epg-7, rsf-1, lgl-1, aat-3, blmp-1, lrch-1, col-76, cbp-1, chd-3, lrk-1, jac-1, vav-1, cdh-1, zoo-1,
syg-1, lam-2, sup-26, ced-11, ztf-6, dnj-27, set-16, dip-2, hsp-3, rho-1, F11D5.1, unc-83, ddr-2, T09B4.5, frm-5.1, C09F9.2, klc-2, alg-1, igcm-3, attf-4, F10G8.8, nab-1, syd-2, pkn-1, Y39G10AR.11,
jmjd-3.1, cst-1, pha-4, ten-1, cwn-1, C52B9.8, lron-11, efn-4, grdn-1, C06B8.7, mbk-1, ttyh-1, gei-4, tsp-14, dgn-1, bed-2, ldb-1, atrn-1, hum-4, clec-78, lrp-2, crb-1, madd-2, pdi-2, gogo-1,
zag-1, unc-5, vab-10, shn-1, cdh-3, src-1, cfz-2, mig-15, R09E10.5, ptrn-1, mig-38, gei-8, C14B9.2, arrd-25, coh-1, vab-3, toca-1, ebax-1, nid-1, pxd-1, unc-44, sup-37, atf-6, eat-20, fln-2,
din-1, fbn-1, calu-1, W03G11.4, dys-1, mig-6, ajm-1, sdn-1, F14B4.1, skr-21, unc-112, dpy-27, let-268, ptp-3, myrf-2, col-99, F47G4.4, nhr-25, cdh-4, T26C12.3, dex-1, spc-1, tag-278, nsy-1, T19C4.1,
ncx-3, plx-2, egl-46, fasn-1, dlg-1, rgl-1, unc-84, dpy-17, arrd-4, ptp-1, ZK287.1, lin-17, unc-73, set-19, ltd-1, pat-3, dpy-23, cnt-2, D2005.6, ifa-3, chd-7, uggt-1, atg-2, mig-10, scd-1

Gene set: heparan sulfate proteoglycan metabolic process (GO:0030201)
